pre-mRNA intronic binding (GO:0097157)
Rattus norvegicus, miEAA, GO Annotations indirect mature

microRNAs (1):
rno-miR-101a-3p
